decreased collagen level
Mus musculus, Mouse Genome Informatics, Mammalian Phenotype annotations of single-gene genotypes

decreased level of the main structural protein of the various connective tissues in animals

Identifier: MP:0020254
Parent terms: is a decreased protein level; is a abnormal collagen level

Genes whose perturbation gives this phenotype (11):
- Apmap (adipocyte plasma membrane associated protein): Apmap<tm1.2Jgbs>/Apmap<tm1.2Jgbs> PMID:28559441
- BC004004 (cDNA sequence BC004004): BC004004<em1Nju>/BC004004<em1Nju> PMID:35820707
- Bgn (biglycan): Bgn<tm1Mfy>/Bgn<tm1Mfy> PMID:19932218
- Col1a1 (collagen, type I, alpha 1): Col1a1<M1Jrt>/Col1a1<+> PMID:24443344
- Col4a1 (collagen, type IV, alpha 1): Col4a1<tm1.1Ics>/Col4a1<tm1.1Ics> PMID:26260163
- Ddr2 (discoidin domain receptor family, member 2): Ddr2<tm1.1(cre/Esr1*)Rcow>/Ddr2<tm1.1(cre/Esr1*)Rcow> PMID:24993042
- Hsd11b1 (hydroxysteroid 11-beta dehydrogenase 1): Hsd11b1<tm1a(KOMP)Wtsi>/Hsd11b1<tm1a(KOMP)Wtsi> PMID:24667799; Hsd11b1<tm1a(KOMP)Wtsi>/Hsd11b1<+> PMID:24667799
- Pepd (peptidase D): Pepd<dal>/Pepd<dal> PMID:21472842
- Ppib (peptidylprolyl isomerase B): Ppib<tm1.1Rjb>/Ppib<tm1.1Rjb> PMID:19997487
- Prxl2a (peroxiredoxin like 2A): Prxl2a<tm1(KOMP)Vlcg>/Prxl2a<tm1(KOMP)Vlcg> PMID:26629401
- Tnni2 (troponin I, skeletal, fast 2): Tnni2<tm1Sgao>/Tnni2<+> PMID:25340332
